Organism: Homo sapiens
Source: Harmonizome dataset DisGeNET Gene-Phenotype Associations
Set type: phenotype
Association: gene-phenotype associations curated from genetic association studies
Measurement: genetic association by data aggregation from genome-wide association and other genetic association studies

Genes (10):
- APP (amyloid beta precursor protein)
- ATP7A (ATPase copper transporting alpha)
- BCHE (butyrylcholinesterase)
- CHRND (cholinergic receptor nicotinic delta subunit)
- INS (insulin)
- MMP9 (matrix metallopeptidase 9)
- MOG (myelin oligodendrocyte glycoprotein)
- SIRT1 (sirtuin 1)
- TRPM7 (transient receptor potential cation channel subfamily M member 7)
- UNC45B (unc-45 myosin chaperone B)

Gene set: Todd Paralysis
Link: https://www.disgenet.org/browser/0/1/0/C0234544
